# HOXB7 (homeobox B7)

Organism: Homo sapiens
Source: ChEA3 tissue library, ovary
Content: genes co-expressed with the factor in samples of this tissue

Co-expressed genes (300):
EXO5, NAT14, TMEM278, CALY, CTD-2571E19.3, AC010240.3, RPUSD1, SBK3, OR6L2P, HNRNPA1P58, MUC20P1, RP11-1042B17.1, OR7E126P, RP11-481K16.2, ASIC4, HOXB6, CCR12P, UCN3, UQCRHP1, BSN, KLRC3, ATP2C2, AC104297.1, ASCL1, KLK12,
RP11-399K21.5, TMEM31, CALCA, MRPL43, CRYBA2, FGFR3P5, DDX53, RBMXP2, MEAK7, AC114755.3, FBXO31, RP11-322L17.1, KRTAP2-4, KB-1410C5.1, FEV, GPR142, STX1A, TEX13C, AC243687.1, SIGLEC17P, KRT8P30, BCRP1, EMC9, STX7, ATP6V0CP3,
SLC22A17, C2CD4A, SERPINA9, OR52Y1P, HOXB8, CELF3, AP3M2, AGFG2, C2CD4B, RP11-67H24.1, C19orf18, MRGPRE, LY6G5C, TMEM210, GOLGA8T, HOXB5, RP11-95P9.1, OR7E91P, ZSWIM8, STARD3, CCDC144NL, SPTBN5, CNGB1, CDON, MUC13,
MRGPRG, CDH17, OR7E157P, IHH, ADRB1, NR0B1, MIEN1, SGSM1, OR2A25, RP1-203C2.2, GJD3, INSM1, RP11-312B18.1, OR51F3P, GAR1, KRT40, RP11-235D19.4, ZNF45, EEIG1, RP11-313I2.13, ATP7A, RP11-583F24.6, RP11-368M16.5, HOXB2, CBR1,
ARHGAP11B, CATSPER1, ZNF865, STK16, AP3S1, KCNH6, HERC2P5, ITGA3, RP11-34H11.3, FBF1, HMX2, MFAP3L, HOXB3, MSRB3, GET1, ERBB2, CCDC137, HOXB9, NECTIN4, CARD10, TNFSF9, RP11-213G2.5, CEACAM5, PLA2G4F, OCIAD1,
GJA3, CD70, PBLD, RUSC2, NUTF2, FBXL20, PSMD3, BCRP3, CHST2, ENKD1, MYO7B, RP11-722G7.1, LBX2, NCKAP5L, C14orf93, RHBDL3, RP11-447G11.1, HMGB3P32, VIM, RP11-532F6.2, ESPL1, CPLX2, RP4-800M22.1, RIOX1, RP11-7F17.1,
OR7E25P, SLC35D3, YARS2, CFAP100, FGF2, CTD-2287O16.3, NMT1, DNM1L, CPSF4L, HERC2P8, SYT16, RP11-160N1.8, TWIST2, PHLDA1, CTD-2583A14.1, H2BC1, RP11-690D19.4, HGS, DGKE, VPS18, AC010547.9, CDC25B, NPPA, CAVIN3, GATAD2A,
C1QL2, NDUFB2P1, CPT1B, RP13-104F24.3, H2AC1, RP11-438N5.2, ORAI1, TEKT5, CBX8, ZKSCAN8P2, SCG2, JAKMIP3, SBK2, BNIP3P4, BACC1, RP11-21I4.3, MAFG, AC132008.1, RIMBP2, RNF103-CHMP3, RP11-435I10.5, AC087499.7, OR13Z3P, COX5BP2, AC119403.1,
ZDHHC14, KIF3B, DDX11, PDXK, NUDC, SCGN, NOSIP, CAPRIN2, CLMP, RP11-640N20.1, SDCBP2, TRAPPC10, SLC25A24P2, GOLM1, NPLOC4, ALX1, DHRS2, TCF24, MELK, VIL1, SEMA4B, RP11-578F21.9, RPL29P32, AL022578.1, GORASP2,
NKX1-2, AGPAT4, FOXF2, OR7E5P, EDC4, B3GNT6, IQGAP3, KIF1A, PSMD13, FZD8, SNAI2, LIX1L, SAPCD2, PAPLN, RP11-467L13.4, MTCO2P32, CAMK2D, RPS23P3, RPL23AP1, PRMT1, XXBAC-BPG170G13.31, ZNF602P, ADSS1, CBX4, S100A16,
AL590762.7, RP11-295P22.2, AMIGO2, RP11-50I19.1, SNAP25, PTCHD3P3, LIN7B, SNX18P9, HAPLN4, VPS37C, RPS6KA4, HNF4G, SYNJ2, RP11-281P11.1, CGB7, CD180, RP11-392E22.5, TLCD5, TMEM171, OR51E2, HECA, SIGMAR1, RARS1P1, EPS8L2, CEP78,
ABHD3, MSANTD3, EIF2S2, ACOT7, ARHGEF10, RBM17P1, MRPL40P1, AHNAK2, LMNB2, MST1R, PRPSAP1, TXNDC2, BATF3, ACLY, VCP, MGLL, MAPRE1P3, CETN4P, PYGB, POLA2, CAVIN1, BLMH, RP11-589F5.4, NR2F1, ANXA2R
